Organism: Homo sapiens
Source: miEAA, miRPathDB GO Biological process mature

microRNAs (23):
- hsa-miR-615-3p
- hsa-miR-99b-3p
- hsa-miR-186-5p
- hsa-miR-5007-3p
- hsa-miR-215-5p
- hsa-miR-16-5p
- hsa-miR-1911-5p
- hsa-miR-520d-5p
- hsa-miR-34a-5p
- hsa-miR-524-5p
- hsa-miR-92a-3p
- hsa-miR-193b-3p
- hsa-miR-10a-5p
- hsa-miR-21-5p
- hsa-miR-149-5p
- hsa-miR-223-3p
- hsa-let-7b-5p
- hsa-miR-155-5p
- hsa-miR-99a-3p
- hsa-miR-221-3p
- hsa-miR-182-5p
- hsa-miR-192-5p
- hsa-miR-101-3p

microRNA set: chromosome segregation
